GO0042178 xenobiotic catabolic process
Mus musculus, miEAA, miRWalk GO mature

microRNAs (3):
- mmu-miR-15a-5p
- mmu-miR-340-5p
- mmu-miR-34b-5p
